# vesicle coat

Organism: Sus scrofa
Source: Gene Ontology annotations
Aspect: cellular component
Evidence codes: IEA electronic annotation

A membrane coat found on a coated vesicle.

Genes annotated directly (1):
- SEC31A (SEC31 homolog A, COPII coat complex component): part of, IEA

Further genes annotated to more specific terms (54):
AP1G2, AP2B1, SCYL1, TBC1D5, ARCN1, SEC24C, AP1S3, DIPK2A, COPZ2, TMED3, AP1S2, ENTHD1, AP1B1, CLTA, AP1M2, AP2A1, AP2A2, NECAP2, SYNRG, SEC24D, AP2S1, SEC24B, CIDEB, EPN3, CLTC,
EPN1, COPA, CLTB, SEC23B, DAW1, CLINT1, AP2M1, CLBA1, SLC18A3, AFTPH, COPG1, A0A8W4F9H1, EPS15, COPB1, AP1S1, SAR1B, SEC13, SEC23A, SEC24A, PPP1R21, STON2, AP1G1, COPG2, COPZ1, SAR1A,
COPB2, COPE, AP1M1, KLHL12

Identifier: GO:0030120
Parent terms: is a membrane coat; part of coated vesicle membrane
Child terms with annotated genes: clathrin vesicle coat (29); COPI vesicle coat (13); COPII vesicle coat (13)
